Organism: Rattus norvegicus
Source: Gene Ontology annotations
Aspect: biological process
Evidence codes: ISO sequence orthology

Genes annotated directly (2):
- Scn11a (sodium voltage-gated channel alpha subunit 11): involved in, ISO
- Satb1 (SATB homeobox 1): acts upstream of or within, ISO

Further genes annotated to more specific terms (31):
Adra1a, Afg3l2, Aldh1a3, Ascl1, Auts2, Cacna1a, Cacng2, Drd3, Foxp2, Gabrb3, Gja1, Glra1, Glrb, Hpn, Kcnma1, Mrgprx1, Nmb, Nmbr, Npnt, Npsr1, Nr4a3, Oxtr, Pcdh15, Pmp22, Shank1,
Slc1a1, Slitrk6, Tmc1, Tmc2, Usp46, Zpld1

GO term: reflex
An automatic response to a stimulus beginning with a nerve impulse from a receptor and ending with the action of an effector such as a gland or a muscle. Signaling never reaches a level of consciousness.
Identifier: GO:0060004
Parent terms: is a response to external stimulus
Child terms with annotated genes: musculoskeletal movement, spinal reflex action (3); vestibular reflex (6); righting reflex (12); eye blink reflex (2); milk ejection reflex (2); pilomotor reflex (3); sneeze reflex (3)
